# structural constituent of nuclear pore

Organism: Xenopus laevis
Source: Gene Ontology annotations
Aspect: molecular function
Evidence codes: IEA electronic annotation; ISS sequence or structural similarity

The action of a molecule that contributes to the structural integrity of the nuclear pore complex, a protein-lined channel in the nuclear envelope that allows the transfer of macromolecules.

Genes annotated directly (2):
- nup93.L (nucleoporin 93kDa L homeolog): enables, IEA; ISS
- tpr.S (translocated promoter region, nuclear basket protein S homeolog): enables, ISS

Genes annotated directly: enables, IEA (11):
nup107.S, nup133.L, nup155.L, nup188.S, nup35.L, nup35.S, nup58.L, nup58.S, nup62.L, nup88.L, nup88.S

Identifier: GO:0017056
Synonyms: nucleocytoplasmic transporter activity
Parent terms: is a structural molecule activity
